GO term: intermediate mesodermal cell differentiation
Species: Mus musculus
Database: Gene Ontology annotations
Description: The process in which a relatively unspecialized cell acquires specialized features of an intermediate mesoderm cell.
Identifier: GO:0048392
Synonyms: intermediate mesoderm cell differentiation
Parent terms: is a mesodermal cell differentiation; part of intermediate mesoderm formation
Aspect: biological process
Evidence codes: IEA electronic annotation; ISO sequence orthology; ISS sequence or structural similarity

Genes annotated directly (1):
- Bmp4 (bone morphogenetic protein 4): involved in, ISS; IEA; ISO
